Organism: Mus musculus
Source: Alliance of Genome Resources curated wild-type expression
Aspect: anatomical structure

Genes expressed here (444):
- Vegfa: (TS28, RT-PCR)
- Limk1 (LIM domain kinase 1): (TS28, RT-PCR)
- Sox9: (TS28, RT-PCR)
- Cd2: (TS28, RT-PCR)
- St8sia1: (TS28, RT-PCR)
- Camk2b: (TS28, RT-PCR)
- Trbv14: (TS28, RT-PCR)
- Gla: (TS28, RT-PCR)
- Hoxb9 (homeobox B9): (TS28, RT-PCR)
- Drd1: (TS28, RT-PCR)
- Laptm4a: (TS28, RT-PCR)
- Ptn: (TS28, RT-PCR)
- Bcl2l1: (TS28, RT-PCR)
- Rgl2: (TS28, RT-PCR)
- Cebpz: (TS28, RT-PCR)
- Tubb4a: (TS28, RT-PCR)
- Notch3: (TS28, RT-PCR)
- Anxa5: (TS28, RT-PCR)
- Cnbp: (TS28, RT-PCR)
- Rhod: (TS28, RT-PCR)
- Prdx3: (TS28, RT-PCR)
- Dnajc3: (TS28, RT-PCR)
- Ywhaq: (TS28, RT-PCR)
- Dsc2: (TS28, RT-PCR)
- Kpna2: (TS28, RT-PCR)
- Sox8: (TS28, RT-PCR)
- Ms4a1: (TS28, RT-PCR)
- Ak2: (TS28, RT-PCR)
- Ephb4: (TS28, RT-PCR)
- Pon3 (paraoxonase 3): (TS28, RT-PCR)
- Gcsam: (TS28, RT-PCR)
- Jup: (TS28, RT-PCR)
- Faf1: (TS28, RT-PCR)
- Oaz1: (TS28, RT-PCR)
- Map3k1: (TS28, RT-PCR)
- Slc6a13: (TS28, RT-PCR)
- Vegfb (vascular endothelial growth factor B): (TS28, RT-PCR)
- Mapre1: (TS28, RT-PCR)
- Psap (prosaposin): (TS28, RT-PCR)
- Mns1: (TS28, RT-PCR)
- Eef1a1: (TS28, RT-PCR)
- Nos3: (TS28, RT-PCR)
- Cblif: (TS28, RT-PCR) PMID:34391772
- H2-DMa: (TS28, RT-PCR)
- Cdc42 (cell division cycle 42): (TS28, RT-PCR)
- Myl6: (TS28, RT-PCR)
- Cd47: (TS28, RT-PCR)
- Map4k2: (TS28, RT-PCR)
- Kpna1: (TS28, RT-PCR)
- Ptger3: (TS28, RT-PCR)
- Hspb1 (heat shock protein family B (small) member 1): (TS28, RT-PCR)
- Lratd2: (TS23, RNA in situ) PMID:21267068
- Azgp1 (alpha-2-glycoprotein 1, zinc): (TS28, RT-PCR)
- Ppm1g: (TS28, RT-PCR)
- Itga4: (TS28, RT-PCR)
- Grhl3: (TS25, RNA in situ) PMID:16831572; (TS23, RNA in situ) PMID:16831572
- Oprl1: (TS28, RT-PCR)
- Tfb2m: (TS28, RT-PCR)
- Slc1a2: (TS28, RT-PCR)
- Nos1 (nitric oxide synthase 1, neuronal): (TS28, RT-PCR)
- Dnajc2: (TS28, RT-PCR)
- Gal: (TS28, RT-PCR)
- Ccna2: (TS28, RT-PCR)
- Runx1: (TS24, RNA in situ) PMID:15514019
- Gnb1 (guanine nucleotide binding protein (G protein), beta 1): (TS28, RT-PCR)
- Efs: (TS28, RT-PCR)
- Ptgdr: (TS28, RT-PCR)
- Kcnj12 (potassium inwardly-rectifying channel, subfamily J, member 12): (TS28, RT-PCR)
- Adcy4: (TS28, RT-PCR)
- Grid1: (TS28, RT-PCR)
- Dvl3: (TS28, RT-PCR)
- Pepd: (TS28, RT-PCR)
- Ccnb1: (TS28, RT-PCR)
- Grhl1 (grainyhead like transcription factor 1): (TS25, RNA in situ) PMID:16831572; (TS23, RNA in situ) PMID:16831572
- Fosl2 (fos-like antigen 2): (TS23, RNA in situ) PMID:21267068
- Bcl2: (TS28, RT-PCR)
- Irgm1: (TS28, RT-PCR)
- Tac2: (TS28, RT-PCR)
- Rad21: (TS28, RT-PCR)
- Zfp36: (TS28, RT-PCR)
- Dgcr2: (TS28, RT-PCR)
- Cr1l: (TS28, RT-PCR)
- Notch1: (TS28, RT-PCR)
- Prkcz: (TS28, RT-PCR)
- Sox4: (TS28, RT-PCR)
- H2-D1: (TS28, RT-PCR)
- Ezr: (TS28, RT-PCR)
- Ywhah: (TS28, RT-PCR)
- Nid1: (TS28, RT-PCR)
- Hoxc8: (TS28, RT-PCR)
- Pkia: (TS28, RT-PCR)
- Chgb: (TS28, RT-PCR)
- Usp10 (ubiquitin specific peptidase 10): (TS28, RT-PCR)
- Sqle: (TS28, RT-PCR)
- Igfbp7: (TS28, RT-PCR)
- Ezh2: (TS28, RT-PCR)
- Zfp354a: (TS28, RT-PCR)
- Slc23a3: (TS28, RT-PCR)
- Eno3: (TS28, RT-PCR)
- Myl4: (TS28, RT-PCR)
- Ace: (TS28, RT-PCR)
- Plk4 (polo like kinase 4): (TS28, RT-PCR)
- Trac: (TS28, RT-PCR)
- Rnase1: (TS28, RT-PCR)
- Tnf: (TS28, RT-PCR)
- Oprk1: (TS28, RT-PCR)
- Hoxd3: (TS28, RT-PCR)
- Scg2: (TS28, RT-PCR)
- Eef1a2: (TS28, RT-PCR)
- Itgb1: (TS28, RT-PCR)
- En2: (TS28, RT-PCR)
- Nefl: (TS28, RT-PCR)
- Ptger1: (TS28, RT-PCR)
- Gsdmc (gasdermin C): (TS28, RNA in situ) PMID:17350798
- Hccs: (TS28, RT-PCR)
- Hoxa7 (homeobox A7): (TS28, RT-PCR)
- Ctnnb1: (TS28, RT-PCR)
- Fadd: (TS28, RT-PCR)
- Mea1: (TS28, RT-PCR)
- Lpar1: (TS28, RT-PCR)
- Cacnb3: (TS28, RT-PCR)
- Htr1b: (TS28, RT-PCR)
- Cdh1: (TS28, RT-PCR)
- Cdk5: (TS28, RT-PCR)
- Vip: (TS28, RT-PCR)
- Csnk2a1: (TS28, RT-PCR)
- Itga2: (TS28, RT-PCR)
- Clgn: (TS28, RT-PCR)
- Gstt2: (TS28, RT-PCR)
- Plcb1: (TS28, RT-PCR)
- Lyn: (TS28, RT-PCR)
- Sprr1a: (TS23, RNA in situ) PMID:21267068
- Prkar1b: (TS28, RT-PCR)
- Ryk: (TS28, RT-PCR)
- Cck: (TS28, RT-PCR)
- Pvalb: (TS28, RT-PCR)
- Gdnf: (TS28, RT-PCR)
- Casp2: (TS28, RT-PCR)
- Slc6a11 (solute carrier family 6 (neurotransmitter transporter, GABA), member 11): (TS28, RT-PCR)
- Bid: (TS28, RT-PCR)
- Sox15: (TS28, RT-PCR)
- Sdf4: (TS28, RT-PCR)
- Tmprss2: (TS23, RNA in situ) PMID:21267068
- Itga7: (TS28, RT-PCR)
- Dag1: (TS28, RT-PCR)
- Hspa5: (TS28, RT-PCR)
- Atp4b: (TS26, immunohistochemistry) PMID:26932670
- Cd53: (TS28, RT-PCR)
- Ywhaz (tyrosine 3-monooxygenase/tryptophan 5-monooxygenase activation protein, zeta polypeptide): (TS28, RT-PCR)
- Wnt5a: (TS28, RT-PCR); (TS22, RNA in situ) PMID:11429295
- Slc2a4 (solute carrier family 2 (facilitated glucose transporter), member 4): (TS28, RT-PCR)
- Mitf: (TS28, RT-PCR)
- Mnat1: (TS28, RT-PCR)
- Slc11a1 (solute carrier family 11 (proton-coupled divalent metal ion transporters), member 1): (TS28, RT-PCR)
- Rara: (TS28, RT-PCR)
- P2ry1 (purinergic receptor P2Y, G-protein coupled 1): (TS28, RT-PCR)
- Gsdmc3: (TS28, RNA in situ) PMID:17350798
- Rps29: (TS28, RT-PCR)
- Fos: (TS28, RT-PCR)
- Hoxa6: (TS28, RT-PCR)
- Ccr5: (TS28, RT-PCR)
- Notch2: (TS28, RT-PCR)
- Tubb5: (TS28, RT-PCR)
- Slc6a12: (TS28, RT-PCR)
- Tjp1: (TS28, RT-PCR)
- Hoxb6: (TS28, RT-PCR)
- Gas1: (TS28, RT-PCR)
- Sox6 (SRY (sex determining region Y)-box 6): (TS28, RT-PCR)
- Apoe: (TS28, RT-PCR)
- Myh11: (TS28, RT-PCR)
- Adcy5: (TS28, RT-PCR)
- Ptpn18: (TS28, RT-PCR)
- Chga: (TS28, RT-PCR)
- Erbb3: (TS28, RT-PCR)
- Flt1: (TS28, RT-PCR)
- Fnta: (TS28, RT-PCR)
- Gpr83: (TS28, RT-PCR)
- Rpsa: (TS28, RT-PCR)
- Pafah1b2: (TS28, RT-PCR)
- Bmp8a: (TS28, RT-PCR)
- Glrp1: (TS28, RT-PCR)
- Drd3: (TS28, RT-PCR)
- Myh1 (myosin, heavy polypeptide 1, skeletal muscle, adult): (TS28, RT-PCR)
- Cobll1: (TS23, RNA in situ) PMID:21267068
- Tkt: (TS28, RT-PCR)
- Sem1: (TS28, RT-PCR)
- Src: (TS28, RT-PCR)
- Ada: (TS28, RT-PCR)
- Ccr2: (TS28, RT-PCR)
- Erbb2: (TS28, RT-PCR)
- Drd2: (TS28, RT-PCR)
- Bak1: (TS28, RT-PCR)
- Gsdmc4: (TS28, RNA in situ) PMID:17350798
- Tubb2a: (TS28, RT-PCR)
- Lepr (leptin receptor): (TS28, RT-PCR)
- Abi1: (TS28, RT-PCR)
- Klf3: (TS28, RT-PCR)
- Edn1: (TS28, RT-PCR)
- Cnr1: (TS28, RT-PCR)
- Bad: (TS28, RT-PCR)
- Mthfd1: (TS23, RNA in situ) PMID:21267068
- Atp6v0d1: (TS28, RT-PCR)
- Lamb3 (laminin, beta 3): (TS28, RT-PCR)
- Fgfr1 (fibroblast growth factor receptor 1): (TS28, RT-PCR)
- Cd4: (TS28, RT-PCR)
- Gsdme: (TS28, RT-PCR)
- Gria1 (glutamate receptor, ionotropic, AMPA1 (alpha 1)): (TS28, RT-PCR)
- Nt5e: (TS28, RT-PCR)
- Cox4i1: (TS28, RT-PCR)
- Ccr4: (TS28, RT-PCR)
- Tpsab1: (TS28, RT-PCR)
- Notch4 (notch 4): (TS28, RT-PCR)
- Lep: (TS28, RT-PCR)
- Abcb1a: (TS28, RT-PCR)
- Pon2: (TS28, RT-PCR)
- Pde1c: (TS28, RT-PCR)
- Atf3: (TS28, RT-PCR)
- Kras: (TS28, RT-PCR)
- Crip1: (TS28, RT-PCR)
- Cd40 (CD40 antigen): (TS28, RT-PCR)
- Fpgs: (TS28, RT-PCR)
- Wnt3a (WNT family member 3A): (TS28, RT-PCR)
- Wnt11: (TS28, RT-PCR); (TS22, RNA in situ) PMID:11429295
- Ccng1: (TS28, RT-PCR)
- Prkd1 (protein kinase D1): (TS28, RT-PCR)
- Zfp36l1 (zinc finger protein 36, C3H type-like 1): (TS28, RT-PCR)
- Gsdma2: (TS28, RT-PCR) PMID:17350798
- Tgfa: (TS28, RT-PCR)
- Braf: (TS28, RT-PCR)
- Cd8b1: (TS28, RT-PCR)
- Shc3: (TS28, RT-PCR)
- Fkbp5: (TS28, RT-PCR)
- Wnt5b: (TS28, RT-PCR)
- Bcar1: (TS28, RT-PCR)
- Itgb5: (TS28, RT-PCR)
- Gria2: (TS28, RT-PCR)
- Esr1: (TS28, RT-PCR)
- Pou2af1: (TS28, RT-PCR)
- Mapk3: (TS28, RT-PCR)
- Hars1: (TS28, RT-PCR)
- Plp2: (TS23, RNA in situ) PMID:21267068
- F8 (coagulation factor VIII): (TS28, RT-PCR)
- Akt1: (TS28, RT-PCR)
- Adora2b: (TS28, RT-PCR)
- Prkcd (protein kinase C, delta): (TS28, RT-PCR)
- Prkacb (protein kinase, cAMP dependent, catalytic, beta): (TS28, RT-PCR)
- Stat5a: (TS28, RT-PCR)
- Tbxa2r: (TS28, RT-PCR)
- Ilk: (TS28, RT-PCR)
- Sstr1: (TS28, RT-PCR)
- Irs1: (TS28, RT-PCR)
- Hoxc6: (TS28, RT-PCR)
- Prkcq: (TS28, RT-PCR)
- Jun: (TS28, RT-PCR)
- Hsph1: (TS28, RT-PCR)
- Rras: (TS28, RT-PCR)
- Pdgfa: (TS28, RT-PCR)
- Pon1: (TS28, RT-PCR)
- Vps35: (TS28, RT-PCR)
- Kcnh1: (TS28, RT-PCR)
- Hoxa2: (TS28, RT-PCR)
- Pml: (TS28, RT-PCR)
- Cd79b: (TS28, RT-PCR)
- Hadh: (TS28, RT-PCR)
- Fas: (TS28, RT-PCR)
- Itga6: (TS28, RT-PCR)
- Irf9: (TS28, RT-PCR)
- Jak2: (TS28, RT-PCR)
- Cd44: (TS28, RT-PCR)
- Tacr3 (tachykinin receptor 3): (TS28, RT-PCR)
- Nr2c2: (TS28, RT-PCR)
- Grb2: (TS28, RT-PCR)
- Mag: (TS28, RT-PCR)
- Brca2: (TS28, RT-PCR)
- Ghrh: (TS28, RT-PCR)
- Eno2: (TS28, RT-PCR)
- Lgals3bp: (TS28, RT-PCR)
- Pnoc: (TS28, RT-PCR)
- Tsg101 (tumor susceptibility gene 101): (TS28, RT-PCR)
- Itga5: (TS28, RT-PCR)
- Mtcp1: (TS28, RT-PCR)
- Arg1: (TS28, RT-PCR)
- Cyp7b1: (TS28, RT-PCR)
- Map2k6: (TS28, RT-PCR)
- Egf: (TS28, RT-PCR)
- Abcg1: (TS28, RT-PCR)
- Ager: (TS28, RT-PCR)
- Gad1: (TS28, RT-PCR)
- Hspa4l: (TS28, RT-PCR)
- Penk: (TS28, RT-PCR)
- Rps4x (ribosomal protein S4, X-linked): (TS28, RT-PCR)
- Sstr3: (TS28, RT-PCR)
- Kcnma1: (TS28, RT-PCR)
- Bax: (TS28, RT-PCR)
- Kcnj2: (TS28, RT-PCR)
- Ltbr: (TS28, RT-PCR)
- Calb2: (TS28, RT-PCR)
- Ccl9: (TS28, RT-PCR)
- Opn1sw: (TS28, RT-PCR)
- Hspa1l: (TS28, RT-PCR)
- Utrn: (TS28, RT-PCR)
- Itga3: (TS28, RT-PCR)
- Ctcf: (TS28, RT-PCR)
- Prlr: (TS28, RT-PCR)
- Hoxa5: (TS28, RT-PCR)
- Mcm7: (TS28, RT-PCR)
- Drd5: (TS28, RT-PCR)
- Ccndbp1: (TS28, RT-PCR)
- Xiap: (TS28, RT-PCR)
- Lmnb1: (TS28, RT-PCR)
- Hoxb5: (TS28, RT-PCR)
- Prkca: (TS28, RT-PCR)
- Nos2: (TS28, RT-PCR)
- Slc26a2: (TS28, RT-PCR)
- Mme: (TS28, RT-PCR)
- Plcg1: (TS28, RT-PCR)
- Fgf9: (TS28, RT-PCR)
- Jund: (TS28, RT-PCR)
- Rida: (TS28, RT-PCR)
- Cdx2: (TS28, RT-PCR)
- Igkc: (TS28, RT-PCR)
- Tmpo: (TS28, RT-PCR)
- Cd8a: (TS28, RT-PCR)
- Ei24: (TS28, RT-PCR)
- Jak1: (TS28, RT-PCR)
- Cd55: (TS28, RT-PCR)
- Slc1a1: (TS28, RT-PCR)
- Itgb4: (TS28, RT-PCR)
- Bag1: (TS28, RT-PCR)
- Sqstm1: (TS28, RT-PCR)
- Rtkn: (TS28, RT-PCR)
- Rarg: (TS28, RT-PCR)
- Gad2: (TS28, RT-PCR)
- Ccnd2: (TS28, RT-PCR)
- Ocln: (TS28, RT-PCR)
- Stat1: (TS28, RT-PCR)
- Msr1: (TS28, RT-PCR)
- Marveld3: (TS23, RNA in situ) PMID:21267068
- Slc2a1 (solute carrier family 2 (facilitated glucose transporter), member 1): (TS28, RT-PCR)
- Prkaca: (TS28, RT-PCR)
- Pdia3: (TS28, RT-PCR)
- Htr5a: (TS28, RT-PCR)
- Cxcl12: (TS28, RT-PCR)
- Flot2: (TS28, RT-PCR)
- Apc: (TS28, RT-PCR)
- Dvl2 (dishevelled segment polarity protein 2): (TS28, RT-PCR)
- Mdm2: (TS28, RT-PCR)
- Gsdmc2: (TS28, RNA in situ) PMID:17350798
- Nefh: (TS28, RT-PCR)
- H2-DMb1: (TS28, RT-PCR)
- Frk: (TS28, RT-PCR)
- Ccnd1: (TS28, RT-PCR)
- Ngf: (TS28, RT-PCR)
- Aurkb: (TS28, RT-PCR)
- Msln: (TS23, RNA in situ) PMID:21267068
- Cd247: (TS28, RT-PCR)
- Smc2: (TS28, RT-PCR)
- Pafah1b3: (TS28, RT-PCR)
- Psmc1: (TS28, RT-PCR)
- Rora: (TS28, RT-PCR)
- Elavl2: (TS28, RT-PCR)
- Alas2: (TS28, RT-PCR)
- Camk4: (TS28, RT-PCR)
- Mcl1 (myeloid cell leukemia sequence 1): (TS28, RT-PCR)
- Sox2: (TS28, RT-PCR)
- Serpinb5 (serine (or cysteine) peptidase inhibitor, clade B, member 5): (TS28, RT-PCR)
- Pcna: (TS28, immunohistochemistry) PMID:17350798
- Drd4: (TS28, RT-PCR)
- Ghr: (TS28, RT-PCR)
- Mapk1 (mitogen-activated protein kinase 1): (TS28, RT-PCR)
- Stat5b: (TS28, RT-PCR)
- Ptk2: (TS28, RT-PCR)
- Ret: (TS28, RT-PCR)
- Hgf: (TS28, RT-PCR)
- Hspg2: (TS28, RT-PCR)
- Gcdh: (TS28, RT-PCR)
- Prkch: (TS28, RT-PCR)
- Cd22: (TS28, RT-PCR)
- Igh-V7183: (TS28, RT-PCR)
- Cep250: (TS28, RT-PCR)
- Laptm5 (lysosomal-associated protein transmembrane 5): (TS28, RT-PCR)
- Cd38: (TS28, RT-PCR)
- Fgd1: (TS28, RT-PCR)
- Cidec: (TS28, RT-PCR)
- Prdx2: (TS28, RT-PCR)
- Gck: (TS28, RT-PCR)
- Prkar2a (protein kinase, cAMP dependent regulatory, type II alpha): (TS28, RT-PCR)
- Id1: (TS28, RT-PCR)
- Ntan1: (TS28, RT-PCR)
- Cp: (TS28, RT-PCR)
- Jak3: (TS28, RT-PCR)
- Ppox: (TS28, RT-PCR)
- Gsta4: (TS23, RNA in situ) PMID:21267068
- Pgc: (TS28, RT-PCR) PMID:34391772
- Stat3: (TS28, RT-PCR)
- Htr2a: (TS28, RT-PCR)
- Scg3: (TS28, RT-PCR)
- Slc6a9: (TS28, RT-PCR)
- Cybb: (TS28, RT-PCR)
- Il2rg: (TS28, RT-PCR)
- Itgb2: (TS28, RT-PCR)
- Htr2b: (TS28, RT-PCR)
- Dad1: (TS28, RT-PCR)
- Col4a1: (TS28, RT-PCR)
- Bcl6: (TS28, RT-PCR)
- Gpr19: (TS28, RT-PCR)
- mt-Nd3: (TS28, RT-PCR)
- Dhh: (TS28, RT-PCR)
- Prkcg: (TS28, RT-PCR)
- Ddx3x: (TS28, RT-PCR)
- Kcnj3: (TS28, RT-PCR)
- Ptpn11: (TS28, RT-PCR)
- Cftr: (TS28, RT-PCR)
- Ces1d: (TS23, RNA in situ) PMID:21267068
- Trp53: (TS28, RT-PCR)
- Gpx7: (TS23, RNA in situ) PMID:21267068
- Ache: (TS28, RT-PCR)
- Acrv1 (acrosomal vesicle protein 1): (TS28, RT-PCR)
- En1: (TS28, RT-PCR)
- Igf2r: (TS28, RT-PCR)
- Ube2h: (TS28, RT-PCR)
- Wnt3 (WNT family member 3): (TS28, RT-PCR)
- Vcl: (TS28, RT-PCR)
- Atp1b1: (TS23, RNA in situ) PMID:21267068
- Htr3a: (TS28, RT-PCR)
- Sstr4: (TS28, RT-PCR)
- Acta1: (TS28, RT-PCR)
- Nf1: (TS28, RT-PCR)
- Htr1d: (TS28, RT-PCR)
- Oprd1: (TS28, RT-PCR)
- Psen1: (TS28, RT-PCR)
- Idh2: (TS28, RT-PCR)
- Srms: (TS28, RT-PCR)
- Ptger2: (TS28, RT-PCR)
- Fbp2: (TS28, RT-PCR)
- Chuk: (TS28, RT-PCR)
- Ptgir: (TS28, RT-PCR)
- Adk: (TS28, RT-PCR)
- Sox7: (TS28, RT-PCR)
- Brca1 (breast cancer 1, early onset): (TS28, RT-PCR)
- Fabp3: (TS28, RT-PCR)
- Tank: (TS28, RT-PCR)
- Xrcc1: (TS28, RT-PCR)
- Gpr65: (TS28, RT-PCR)

Further genes annotated to more specific terms (19):
- Add3 (adducin 3)
- Akr1c6 (aldo-keto reductase family 1, member C6)
- Arf4 (ARF GTPase 4)
- Axin2 (axin 2)
- Cd34 (CD34 antigen)
- Cym (chymosin)
- Gas6 (growth arrest specific 6)
- Lgr5 (leucine rich repeat containing G protein coupled receptor 5)
- Liph (lipase H)
- Rbm48 (RNA binding motif protein 48)
- Slc1a4 (solute carrier family 1 (glutamate/neutral amino acid transporter), member 4)
- Spire2 (spire type actin nucleation factor 2)
- Spx (spexin hormone)
- Stx19 (syntaxin 19)
- Syt1 (synaptotagmin I)
- Trim24 (tripartite motif-containing 24)
- Vasn (vasorin)
- Wdr31 (WD repeat domain 31)
- Zgpat (zinc finger, CCCH-type with G patch domain)

Structure: stomach fundus
Identifier: EMAPA:17886
Parent terms: is a stomach region; part of stomach
Child terms with annotated genes: stomach fundus mesenchyme (3); stomach fundus epithelium (10); stomach fundus glandular mucous membrane (7); stomach fundus lumen (2); stomach fundus mucosa (13); stomach fundus submucosa (1)
